PMC2913337 F2
Homo sapiens, Enrichr library PFOCR Pathways 2023

Study: PMC2913337
Set type: genes read from a pathway figure of a published paper
Resource: https://pfocr.wikipathways.org/

Genes (9):
WNT11, NOTCH1, NODAL, FZD7, SMAD3, GDF3, GDF1, SMAD2, NANOG
